Curated Gene Ontology annotations of one organism
Evidence codes: ISS sequence or structural similarity

fructose 6-phosphate metabolic process (biological process, GO:0006002)
- HK2 (Hexokinase-2): involved in, ISS

glucose 6-phosphate metabolic process (biological process, GO:0051156)
- HK2: involved in, ISS

extracellular region (cellular component, GO:0005576)
- PPY (Pancreatic polypeptide): located in, ISS

mitochondrial outer membrane (cellular component, GO:0005741)
- HK2: located in, ISS

fructokinase activity (molecular function, GO:0008865)
- HK2: enables, ISS

glucokinase activity (molecular function, GO:0004340)
- HK2: enables, ISS

hexokinase activity (molecular function, GO:0004396)
- HK2: enables, ISS

Organism: Equus zebra
